Gene list: sh2 domain binding
Species: Homo sapiens
Database: Harmonizome dataset GO Molecular Function Annotations 2015
Description: Interacting selectively and non-covalently with a SH2 domain (Src homology 2) of a protein, a protein domain of about 100 amino-acid residues and belonging to the alpha + beta domain class. (Gene Ontology, GO_0042169)
Link: http://amigo.geneontology.org/amigo/term/GO:0042169
Set type: molecular function

Genes (30):
AFAP1L2, ARHGAP5, CRK, CTR9, DAG1, DLC1, INPPL1, IRS1, JAK2, KHDRBS2, LAT2, LAX1, LCK, LILRB1, MS4A2, NLK, NUP62, PAG1, PTK2, PTPN6, RACK1, SH3PXD2B, SHCBP1, SIT1, SKAP1,
SQSTM1, SRC, SYNGR3, SYP, TRPV4
